# PURA-related severe neonatal hypotonia-seizures-encephalopathy syndrome due to a point mutation

Organism: Homo sapiens
Source: GenCC gene-disease validity submissions

Genes (1):
- PURA (purine rich element binding protein A): strong (autosomal dominant, Labcorp Genetics (formerly Invitae)) PMID:25439098 PMID:29097605; supportive (autosomal dominant, Orphanet) PMID:25342064; definitive (autosomal dominant, G2P) PMID:25342064 PMID:25439098; strong (autosomal dominant, PanelApp Australia) PMID:12972605 PMID:25342064

Identifier: MONDO:0014512
